Factor: E2F3 (E2F transcription factor 3)
Organism: Homo sapiens
Source: ChIP-Atlas target genes
Method: ChIP-seq peaks within 1 kb of the transcription start site, averaged over public experiments; at most 1,000 genes are listed

Genes ranked by mean peak score (1000):
TRMT2A, RANBP1, SNRPB, RBL1, LOC112694756, RNPS1, H2AZ2, CHEK1, GBA1, EZH2, PRIM1, SRSF1, NOLC1, ATAD2, WEE1, TIPIN, ITGB3BP, EFCAB7, TUBA1B, CDCA7, PCNA, VPS29, RAD9B, CDC7, MCM3,
RAB8A, BAZ1B, PCLAF, NUP214, BLM, SYNGR4, SLBP, TTC33, H4C15, H4C14, KNTC1, PRKDC, MCM4, RFC2, PDS5A, RPS20, HMGB2, PIM1, POLD3, PPM1D, CENPS-CORT, CENPS, GINS3, TIMELESS, H4C11,
HNRNPA1, CBX5, AATF, DGCR8, RNF121, LOC100133315, MDC1, CNTRL, C5, DNMT1, MCM6, DYNC2I2, CSTF3, ING4, EXO1, RMI2, H4C12, SPC25, DHX40, H4C9, TK1, GINS2, CASP8AP2, CENPM, TMEM18,
TBC1D15, DNAJC9, AGBL3, MSH6, DDX11, RFC4, USP37, CNOT9, YEATS4, OPLAH, MMS22L, DDX39B, RFC5, NCAPH2, LMF2, RIF1, UQCC2, C19orf48P, MSH5, CDT1, RANBP3, WDR76, DUT, POLD1, RRM1,
MCM7, AP4M1, METTL2B, GMNN, TSLIG1, RBBP4, CSTF2T, ATL3, INTS7, DTL, MTRNR2L8, H4C3, MCM5, H4C8, MZT2A, E2F3, RMDN3, CDKN2D, TCF19, PNPLA8, CCHCR1, TPRA1, MCM2, COPS3, TASOR,
METTL2A, RFC1, PPIG, HMGN2, FANCD2, TMEM116, ERP29, UBAP2, RAD54L, HPS5, GTF2H1, CALU, MLH1, EPM2AIP1, SNX5, MGME1, FAM111A, ZNF367, HINT1, ZSWIM9, LIG1, HNRNPA2B1, CBX3, TAOK2, ZNF687,
FANCL, NCAPG, HIRIP3, POGLUT3, UMAD1, MAGOHB, THEM6, MYO9B, HAUS8, FCHSD2, MSH2, SMIM13, H4C4, FANCG, CLSPN, XRCC2, CC2D1A, BRME1, TMPO, POLE4, ACAD9, ZNF524, FIZ1, WDHD1, SOCS4,
RPA2, RAD51, UBE3C, FIGNL1, GORASP2, LAGE3, LCMT2, MAPDA, BANP, LRRC57, HAUS2, TMEM258, FEN1, BUB1B, CEP152, HAUS5, POLR2J3, RTTN, NFYC, ASF1B, GABPB2, SYCE2, AK2, SRSF10, GPANK1,
CSNK2B, BRCA1, SIK2, FBXO5, CHAF1A, PPAT, PAICS, SMPD4, MZT2B, SPEN, NUCKS1, SRRT, DSN1, HACD2, RECQL, GOLT1B, KNL1, PPWD1, CENPK, THAP7, PHF1, NUP155, CDK5RAP3, FANCA, ZNF644,
CDC6, PRC1, KIF15, KIAA1143, CDC25A, MGAT1, UBR7, GON7, DNA2, OIP5, NUSAP1, H4C13, H3C11, SAC3D1, H4C2, NPM1, MTRNR2L2, TGOLN2, UTP11, CCDC167, CNTLN, HNRNPA0, HNRNPH1, CDK1, MICU1,
NEMP1, PTBP1, NBPF1, ICE2, SNRPD1, HNRNPUL1, GET4, TRIM37, UFD1, FANCI, CDC45, MCM10, TM9SF4, CDK5RAP2, SAR1B, FANCE, NUF2, MTRFR, H2BC4, H2AC6, CENPN, TMED1, MRPL27, EME1, OTULIN,
LEMD3, UNK, TTI1, RPRD1B, WARS2, NUP62, IL4I1, ATF5, NADK2, TMEM138, CYB561A3, CCDC83, POP7, RER1, MORN1, SRSF2, MFSD11, HLTF, FANCC, KIF2A, RDM1, MTG1, SRCAP, LOC730183, CDKN2C,
CYCS, CEP295, KRR1, MTHFD1, LMNB1, CCDC59, SNRPA, SEH1L, ACTMAP, HDAC4, H4C1, NUP85, SFR1, FRG1, DCLRE1B, AP4B1, PSMD7, EXOSC9, NUBP1, MVK, NUP205, DHX15, TMEM87A, GANC, DPYSL2,
CENPH, RMI1, HNRNPK, ZCWPW1, SAE1, RPS29, MEPCE, PAGR1, SIRT4, LUC7L2, PPIL2, NASP, ANP32E, NUDT15, SMC1B, RIBC2, SNRNP35, LZTR1, STAG1, MYC, SMDT1, RHEB, GGCT, PA2G4, GDF5,
CEP250, C2CD5, PSMC3IP, AURKB, SLX1B, SLX1A, BOLA2B, BOLA2, NUCB2, FAM168A, BOLA2-SMG1P6, CDC5L, POLE2, CFAP20, TICRR, USP1, TRMO, TPM3, TYMSOS, TYMS, SCAF4, RBM15, WDR74, MAZ, CHAF1B,
CCNG2, H2AX, PIAS1, ASH2L, PCNT, C21orf58, ZNF718, H2BC12, H2AC12, PRORP, PPP2R3C, NDC80, METTL4, TCF25, TNPO3, PSMA1, RACGAP1, NUDT1, MRM2, SEPTIN7, NDUFS7, MCMBP, CTDSPL2, CCDC124, E2F8,
TRIM59, LRP6, PAXBP1, SARNP, RHBDD1, ORMDL2, UBE2T, FUS, DONSON, ZNF451, HMCES, SIVA1, NUDC, SRP9, SEC14L1, RSPH3, PMF1-BGLAP, PMF1, RGPD2, RGPD1, CRCP, SNRPE, FLAD1, DIABLO, CIZ1,
ESYT2, THG1L, LARP1, HERC1, POLA1, KAT5, E2F6, CDC23, S100A13, CHTOP, ATF7IP, YWHAQ, FBXO22, TFDP1, NOM1, NAPEPLD, N4BP2, SKA1, FBXO4, ATP5MC2, UBE2Q1, SLC24A1, INTS14, HAUS4, FAM133B,
MRPS33, SEC11A, RFX1, ZWINT, RTL10, HTR5A, GNB1L, PPP5D1P, COX8A, CALM3, GRSF1, COMMD4, TEX14, RAD51C, ATAD5, STRADA, NDUFS3, KBTBD4, USP32, HAT1, CEP41, SINHCAF, PPIA, DHDDS, SNRPG,
RNASEH2B, HELLS, KIF18B, CCT2, STT3B, LIN52, H3C1, CDCA7L, ALDH6A1, RBBP8, GPR19, CTPS1, SLC25A6, SPOP, MRPL48, E2F2, CACYBP, POLR3B, ATP5F1E, PRR19, PAFAH1B3, CNPY3, TTC21B, SLF1, PDIA4,
KIAA0825, H2BC11, H2AC11, ZCCHC7, TRIP4, FAM161A, ZBTB14, NPAS4, EZH1, YWHAE, LRR1, TMEM242, CDS2, SUPT16H, POLG, PAQR4, KIFC1, H4C5, ADNP, MTHFD2, SPC24, DEPDC1B, RNF168, PLEKHG2, DCK,
SREK1, TSN, TMEM106C, LSM4, AP4E1, GINS1, DDX17, CYP51A1, MGA, TRIM33, LTN1, KIF23, GTPBP10, NUP107, TMEM168, ITFG2, NDUFAB1, RCCD1, SF3A1, CCDC157, PMVK, MIS12, DERL2, PSMB5, PRPF40A,
POLA2, MIER1, ARL6IP6, SLC38A1, NFATC2IP, FOXN2, GTPBP1, ZBED8, THNSL1, SAYSD1, CRKL, STK4, EXOG, ARIH1, DSCC1, EIF2D, STRBP, ATP2B1, ZFPL1, CDCA5, C12orf57, RFWD3, GNB2, VPS33A, PCIF1,
ANKRD36C, LOC389831, CPEB4, TPMT, KDM1B, GLO1, ADAM15, DHRS4L2, DHRS4, TUBGCP3, ESPL1, SFT2D3, NAGK, PTRHD1, CENPO, ARPP19, SELENOH, RBM14-RBM4, RBM14, H2BC17, WDTC1, RAD51AP1, CNOT10, CDK4, FERRY3,
SF3A2, PLEKHJ1, CEP55, LRRCC1, TOR1AIP1, TFCP2, SMC3, RNF227, GTPBP3, CD320, BRPF1, CASP2, FNTB, ANKRD36, TMEM248, GPR180, SLC39A9, POLR2M, ERH, DRC8, CIAO2A, CHERP, PWWP2A, ADK, LPCAT3,
COX18, MAMSTR, RAB11A, PIP4P1, TCAF1, R3HDM2, PRDM7, FMNL3, NUDCD3, NACA, SMC1A, RIBC1, MMUT, CENPQ, ATP9B, RAD52, METTL15, L3MBTL2, KIF18A, PPP1R37, IQCC, QTRT1, CSE1L, UCHL5, RO60,
ATG16L2, SECISBP2, SLC39A10, SMG5, MRPL53, KCNH4, TTC9C, TFAP4, HNRNPUL2, DERL3, INO80C, NUP58, INKA2, DDX20, TAF15, MNS1, ANKRD36B, MPDU1, LOC100996842, HNRNPF, EMSY, GTF3C5, MED11, PHF20, RELL1,
PSIP1, HNRNPA3, CKLF-CMTM1, CKLF, ATAD3A, TATDN3, NSL1, LRRC45, CENPX, BAG6, ZNFX1, DPY19L4, MPC2, DCAF6, UBIAD1, SS18L2, SEC22C, KHDRBS1, BROX, AIDA, HMGA1, PREPL, PARP2, CAMKMT, NT5C3A,
RAB1A, PDK1, BRIP1, CCNI, STARD9, SLC25A40, DBF4, CEP192, ANAPC11, ALYREF, MED20, BYSL, KEAP1, DYNLT2B, LMAN2, ATAD3B, METTL1, EEF1AKMT3, PROCA1, NOC3L, NUP54, MRPL40, HIRA, PSMC3, PKNOX1,
NHLRC2, DGCR6L, DCLRE1A, VTA1, NMBR, TFRC, KPNB1, FAF1, PDE4DIP, MTHFS, MAD2L1BP, GXYLT1, UBL7, PMS2, CASC3, AIMP2, TNFAIP8, UNG, NSD2, UBE2S, SKP2, LMBRD2, ETFBKMT, CZIB, SOD2,
RPS14, AP3S2, EIF3B, TUBGCP5, PGBD2, EED, CCDC97, ATF7-NPFF, ATF7, ZNF596, SP1, SAXO6, FDXR, CASP3, TRIM56, POC5, LANCL2, ITGB1BP1, H2BC26, H2AC25, CPSF3, AGFG2, SLF2, RRM2, RAD51D,
PRMT3, SDHAF2, DUS3L, CPSF7, BRWD1, TTLL4, SRSF4, ZNF292, RIOK1, PHACTR4, CAGE1, UBA2, ZNF214, NLRP14, TMEM175, SSBP1, HDAC6, GAK, ATG10, XYLB, ANP32B, TMPRSS4, TCHP, AGPAT5, IPO11,
CDKAL1, AHI1, TCP1, MXD3, MRPL18, DPAGT1, CEP85, BORCS7, PBK, LSM8, ILF3, DCLRE1C, TARBP2, SRSF6, PMS1, ORMDL1, NDUFB2, ZNF384, YTHDF1, POC1B-GALNT4, ZNF76, TDG, PPIL1, MDM4, SFSWAP,
PBLD, HPF1, HNRNPH3, DYNLT1, DDB2, PPP4R3A, MTRES1, KPTN, SKA3, PUM2, MRPL57, INO80, ZSCAN31, RAB5B, NEIL3, RHBDD2, KANSL2, AHCTF1, SHMT1, STK25, RBM28, CHCHD3, RPS15, PGM2, LEO1,
GDAP1, PCGF1, STYK1, CLN6, PPP1R7, PASK, KIAA1586, HNRNPDL, ENOPH1, SESN1, NUDT2, NDUFB3, KIF24, HYCC2, DLGAP5, CEP57L1, WDR53, RPSA, FBXO45, ZNG1E, ZNG1C, PHF3, DLD, TMEM209, RBSN,
SGF29, UFC1, POLD2, NOP14, GRK4, ELF2, EBAG9, MAK, SSBP2, SLC3A2, C1orf174, TCAIM, SUMO1, RRP1B, HSF2BP, SNAP29, PI4KA, C5orf24, TTLL7, SUGT1, TMEM126B, SUPT7L, SLC4A1AP, GPN3, GABPB1,
FAM216A, DLG2, RPS13, PIMREG, KLHL12, ZFP62, STMP1, METTL16, CYREN, CYP4V2, TXLNA, TOE1, NBN, MUTYH, CHAMP1, UBR4, STMN1, MRM3, GLOD4, AIP, RPL31, LSM5, SEC23B, TMBIM6, RPRD2,
IPO7, HILPDA, MAN2C1, BCL7C, DLAT, SNRPC, RNF130, PIGU, ARID4A, WTAP, SEPTIN2, PGP, HDLBP, H4C16, RAB33B, CFDP1, XPO1, DSTYK, ATF2, RMND1, EXOSC2, ECE1, DDX50, DBR1, DCPH1,
SPATS2, SLC17A5, SEC24C, RALGAPA2, PDXDC1, MRTO4, LAMP1, EMC1, EID1, SEC24A, INAFM1, ARL2, PXMP2, POLE, CCDC88A, NOP16, HIGD2A, CLPTM1, TOMM5, RPL5, RNF34, RNASEH2A, HNRNPAB, THOC3, SMC4,
IFT80, ERBIN, EIF3E, XRCC5, NDUFAF6, FAM76B, CEP57, CCNT1, ACYP1, CRADD, C15orf61, ING3, H2BC15, H2AC15, SNF8, RPS26, QSER1, ATG101, THAP10, PIGO, LRRC49, SNRPD3, OGDH, GUCD1, HUS1
